OSR2 (odd-skipped related transciption factor 2)
Homo sapiens, ChEA3 tissue library, fibroblast

Content: genes co-expressed with the factor in samples of this tissue

Co-expressed genes (300):
MASP1, ADGRD1, ADAM33, C1RL, TSHZ1, GRIA1, BOC, LUM, DAAM2, SHOX2, FBLN1, FOXF2, C1R, ADM, EPHB6, ADCY4, PODN, MAB21L1, SVEP1, CPZ, FKBP9, SECTM1, STAT2, SIM1, CEMIP,
APCDD1, EHBP1, PLA2R1, TWIST2, VSIR, C1S, IL1R1, TBX4, HOXA11, PRELP, PTPN13, C10orf105, ITIH5, NLGN4Y, SMARCA2, ZFP36L2, LRRN4CL, PTGR3, IFITM2, NFATC4, VGLL3, ENPP2, PKIG, TWIST1, TNS2,
ZCCHC24, TSPOAP1, RECK, F10, OR1H1P, FYCO1, GAS1, ACE, NIPAL2, SERPING1, GRIA3, MBL1P, ADGRA2, KLHL29, ADCY3, SLIT3, DENND2B, COLEC12, AHRR, THBS2, DRAM1, SGCE, ANKRD29, THNSL2, MAF,
RPS4Y1, CBX7, PTH1R, CALHM2, CXCL12, ACKR4, NUMBL, REV3L, CNTNAP1, PLXNC1, IFITM3, LRIG3, WNT5A, SOD3, CACNA1C, FAM20A, FBLN2, ZNF395, KANK2, IGFBP4, RP11-903H12.5, LMCD1, KCNS2, MXRA5, ACSS1,
TP53I11, FBLN7, RUNX1T1, CBLN3, CLIP3, PDE4A, DNM1, PARD3B, RARG, EEF1GP1, PXK, ADH5, ARNT, TNFSF12, PARP9, TMEM98, FBXL7, PODNL1, DCN, FHL1, PDGFRB, COL16A1, TTLL3, NATD1, SEMA3B,
ALPK2, DPYSL2, IRAG1, OLFML1, HSPB2-C11orf52, PLEKHA4, ST6GALNAC6, ALDH3B1, BHMT2, GPNMB, IL6R, UBL4B, GLI3, GSTM2, TGFBR3, RNASE4, RIPK3, ZDHHC8BP, ZHX2, C1orf198, HSPB3, MFAP4, MME, MTSS2, JDP2,
TBX18, RP11-371A22.1, ABCA5, RP11-111F16.2, HS3ST6, SLC27A1, SH3BP2, DAPK2, MARCKS, RAP2B, USP53, MUC1, ARHGEF25, EVC, FBLN5, PGRMC1, TBX5, SNED1, CAT, HOXA10, EGFL6, AC018738.2, PTGFR, CHDH, ANGPTL2,
ADRA2A, SLC35E2B, VDR, MTMR9LP, PPL, ALDH1A1, TMEM198B, ULK2, CALCOCO1, RCAN2, NYNRIN, MOXD1, NXN, GRIK2, CTDSP2, CLEC3B, HOXA13, TBX15, TRANK1, SNX29, PDGFRA, FNIP1, KAT6B, APOL3, DMPK,
SLC2A10, KCND3, RAPGEF6, SLC25A27, AR, ARID5B, ORAI3, MRGPRF, VSTM4, FMO4, PLSCR4, PNMA8B, BAG2, LMOD1, CTDSP1, TNS3, ARID5A, HACD4, H6PD, LYNX1, RGS11, COL15A1, IL10RB, LOXL4, CYBRD1,
B2M, SPEG, TOB2, CDON, PDE4DIP, JAK3, TCEA3, FXYD1, PSG10P, XPC, RAB3IL1, RNF150, KCNB2, JAZF1, RBPMS, PTPRU, AEBP1, RPS16P9, BICC1, SETD1B, NFIX, PRXL2C, IRX5, YPEL3, STAT6,
WBP1L, TBC1D17, CTD-2073O6.1, OR1J2, NTN1, SLC1A7, ARHGAP26, FOS, PMP22, NBPF3, GDPD5, R3HDM2, SNX18, MKX, SSC5D, TCIM, MLLT6, RHOQ, THBS1, ZNF358, LAMA4, IFI16, RABGAP1, AC138969.4, SNX9,
SYPL2, TMEM119, SORBS3, BBS1, WNT11, EMILIN2, BNIP3L, CTSF, TTC7A, NBPF14, SETBP1, SLC9A9, FAM114A1, ACVRL1, ARNT2, PDZRN3, LAMB2, LAYN, CD302, FGFR1, PTGIS, AC240274.1, CEBPD, PCOLCE, SRC
